# lung sarcoma

Organism: Homo sapiens
Source: DisGeNET, all sources
Class: Neoplastic Process

Score below 0.1, mostly text-mined (7):
EPHB4, IL2, MME, NME1, SSX1, TFE3, RASSF1

UMLS: C0598790
